negative regulation of protein neddylation
Sus scrofa, Gene Ontology annotations

Any process that stops, prevents or reduces the frequency, rate or extent of protein neddylation.

Identifier: GO:2000435
Synonyms: negative regulation of RUB1-protein conjugation
Parent terms: is a negative regulation of protein modification by small protein conjugation or removal; is a regulation of protein neddylation
Regulates: negatively regulates protein neddylation
Aspect: biological process
Evidence codes: IEA electronic annotation

Genes annotated directly (1):
- DCUN1D3 (defective in cullin neddylation 1 domain containing 3): involved in, IEA
